# Congenital disorder of glycosylation type 1A

Organism: Homo sapiens
Source: Harmonizome dataset CTD Gene-Disease Associations
Set type: disease
Association: gene-disease associations by manual literature curation
Measurement: association by literature curation

Congenital disorder of glycosylation type 1a (CDG-Ia) is the most frequent form of CDG syndrome (see this term) and is characterized by highly variable clinical manifestations that may include feeding problems, vomiting, and diarrhea with failure to thrive in infants, and severe encephalopathy with axial hypotonia, abnormal eye movement, marked psychomotor retardation, peripheral neuropathy, cerebellar hypoplasia, stroke-like episodes, and retinitis pigmentosa in late infancy, childhood or adulthood. (Orphanet Rare Disease Ontology, Orphanet_79318)

Genes (1):
PMM2

Link: http://ctdbase.org/detail.go?type=disease&acc=MESH:C535739
